microRNA set: NONHSAG020524
Species: Homo sapiens
Database: miEAA, NPInter mature

microRNAs (3):
hsa-miR-3184-3p hsa-miR-423-5p hsa-miR-760
